Organism: Sus scrofa
Source: Gene Ontology annotations
Aspect: biological process
Evidence codes: IBA biological aspect of ancestor

Genes annotated directly (1):
- FN1 (fibronectin 1): involved in, IBA

Further genes annotated to more specific terms (18):
- RHOD (ras homolog family member D)
- BCR (BCR activator of RhoGEF and GTPase)
- LAMC1 (laminin subunit gamma 1)
- ACTN3 (actinin alpha 3)
- TSPAN11 (tetraspanin 11)
- PIP5K1A (phosphatidylinositol-4-phosphate 5-kinase type 1 alpha)
- FERMT2 (FERM domain containing kindlin 2)
- ITGB4 (integrin subunit beta 4)
- PEAK1 (pseudopodium enriched atypical kinase 1)
- WHAMM (WASP homolog associated with actin, golgi membranes and microtubules)
- RSL1D1 (ribosomal L1 domain containing 1)
- SRC (SRC proto-oncogene, non-receptor tyrosine kinase)
- CORO2B (coronin 2B)
- CDH11 (cadherin 11)
- COL17A1 (collagen type XVII alpha 1 chain)
- THSD1 (thrombospondin type 1 domain containing 1)
- TAOK2 (TAO kinase 2)
- CTTN (cortactin)

GO term: cell-substrate junction assembly
The aggregation, arrangement and bonding together of a set of components to form a junction between a cell and its substrate.
Identifier: GO:0007044
Parent terms: is a cell junction assembly; is a cell-substrate junction organization
Child terms with annotated genes: hemidesmosome assembly (3); focal adhesion assembly (15)
